Disease: mirror movements 4
Species: Drosophila melanogaster
Database: Alliance of Genome Resources disease annotations
Description: A congenital mirror movement disorder that has material basis in heterozygous mutation in the NTN1 gene on chromosome 17p13.
Identifier: DOID:0070638
Synonyms: MRMV4
Parent terms: is a autosomal dominant disease; is a congenital mirror movement disorder; is a Dyskinesias
Evidence codes: IEA electronic annotation

Associated genes (2):
- NetA (Netrin-A): implicated via orthology, IEA based on NTN1 (Hsa)
- NetB (Netrin-B): implicated via orthology, IEA based on NTN1 (Hsa)
